# PMC8858874-NIHMS1764275-supplement-Supplemental Table 2.xlsx-R1 SOX2 Bound Genes 5000Bp 6-9--Gene Name SOX2

Organism: Homo sapiens
Source: Enrichr library Rummagene transcription factors
Set type: gene sets mined from supplementary tables of open-access papers
Resource: https://rummagene.com/

Genes (846):
GLI3, MYCLP1, HLCS, DOCK6, ITPKA, PLEKHA2, DEPDC7, TNFAIP8, SCAF4, PPARA, MIDEAS, SETSIP, LAMA5, RND2, TBC1D14, B4GAT1, RHBDL1, RAMP1, SHB, ARID1B, SACK1G, VPS37D, NSMF, TSPAN9, DENND5B,
AMMECR1, CBX3, ATP10A, PINK1, PXN, TBC1D2B, EGLN2, R3HDM4, ZBTB39, ONECUT2, NKAIN2, PCYT2, PHF24, BMP1, CKB, LMTK1, SGPP1, GAB2, PHC2, USP13, EPHX4, ADD2, PARD6G, DEDD, FAM124A,
PLEC, DBN1, RNF182, STX2, RNF152, NUDT14, METAP1, PAQR9, AMIGO1, BRI3, PCDH1, LRRC10B, NPR2, ACAP3, CSNK1G2, GNAI1, CELSR2, ADGRL2, SRRM4, COTL1, PALM, HOMER2, TPTEP2-CSNK1E, CDH2, PACS1,
DUSP7, GLUD2, FN3K, TNFRSF11A, LRRC8A, POLR2H, STX1A, SLC41A2, GFOD1, CAMKK1, PARP8, ACVR2B, ZFYVE28, SH3GL1, MAL2, DIDO1, PGP, DVL3, TFAP4, NPTX1, PLXNA3, RALGDS, SPRY1, PIP5K1C, B4GALT7,
PER2, CELF2, ADAMTS10, RAB42, GPRC5B, SHISAL2A, MGLL, RHBDD1, FHIP2A, SET, PIGQ, KIAA0930, RERE, RPS19, RAP1GDS1, PRKAR1B, DOCK5, STRN4, PDE4A, PGAP6, LPAR1, SF1, TFAP2A, MED13, ANKRD29,
KCNK3, PTOV1, TOX2, SPIRE2, ALPL, TVP23B, SNN, SRSF12, HS6ST1, CD83, CTNND2, CERS1, HAUS7, GLRB, EEIG2, RYBP, PPARG, GNPDA1, LINGO1, KCNK2, CUEDC1, PITPNA, SLC66A2, FOXO3, CCDC62,
SCARF2, ZMYM4, LUZP2, CBFA2T2, KCNH3, DCTD, ACHE, B4GALT5, TTLL12, ENPP1, DENND6B, ANKRD60, CAPN5, RIMS1, JADE1, UBR3, DNMT3B, FAM222A, STXBP5, B4GALT6, ANKRD13D, RAB15, HDAC9, RARG, GRIN2C,
PATZ1, NRIP1, TSPAN5, ADD1, QDPR, SCARA3, KCNK7, PIGY, GUCY1A1, CCM2, PTPN21, PRAG1, ZNF385B, FZD4, TMCC2, CSNK1E, BBC3, AHNAK2, TMEM132C, PHF19, SRM, GNG7, TMEFF1, POPDC3, PHACTR3,
IFT81, ESRRA, COLEC12, GLTP, FZD10, ERFE, ECEL1, TOP1MT, DOK6, ACVR1B, ANKLE2, ZBTB7C, PURB, GRIK4, RGS17, LMNB2, SH3BP4, RHOT1, NDRG3, HOMER3, CBX4, KCNQ2, CCDC117, CDC20B, PIGZ,
CRTC1, HP1BP3, ELOB, B4GALNT3, AIG1, PITPNM3, RBFOX2, LPIN2, PRRG3, ZYG11B, RAP1GAP2, CASK, ISM1, PDZD2, CHTF18, GNB2, PPM1M, SYDE1, TMEM59L, THUMPD2, SLC48A1, PTPN14, HES1, SYT12, RNF208,
SCAMP5, EIF5, SH3BP2, CUL4A, DYNC1H1, ECE1, RNF126, PTPN12, GAB4, KIF1C, ECHS1, CTXN1, MTSS1, FOXC2, PRKAR2B, LEPR, SLC23A2, MTSS2, CD24, RASSF3, TMEM130, SREBF1, ARAP2, RPS29, LGI3,
HIPK3, NFATC1, MTF2, EFNB2, NCOA6, BMI1, ANKS1B, SLC8A1, TNK2, ADAM11, THBS4, VIPR1, LTBP2, UXS1, PAQR7, RBM24, DRD2, NIPA1, EMID1, RGS11, RELB, GMPR, SNX10, PRKCQ, LINGO3,
TUB, TPK1, GSG1L, NDRG1, CRIP2, SH2B3, SMARCD3, IKZF1, PEDS1, NYAP1, IMPDH1, C2CD2, MATK, FARP2, RCN1, BOC, DIS3L, OSBP2, NECAB3, PANX1, NFIA, SLC39A13, FHIP1A, SDK2, SH3GLB2,
KCNJ4, CNTFR, CABLES2, ANKS6, VSNL1, TAC4, ADAMTSL3, GPR137B, ST6GALNAC6, RAP1GAP, SIK3, RAPGEF5, VSTM4, SMAD2, GNAO1, NFIB, PID1, STIM1, CYRIA, NATD1, NXPH4, CACNG7, SOS1, PTPRN2, SERPINB6,
CLUH, LGALS3, HRH1, GPR157, PFKP, KMT2B, BARX2, SH2B2, LYRM9, KCNK9, SLC30A4, RAB40C, GNPTAB, METRN, NOVA2, UBTD2, SLC37A1, TST, GPR75, GABRG3, SNX30, GALNT10, LYN, GSK3A, IFNAR2,
SLIT3, WDR24, SPAG9, TM9SF3, SMARCC2, CERK, FAM20B, CGREF1, ZSWIM7, SBSPON, IRAK1, ORAI2, WDR5, GOLM1, KLHL2, CAV2, CPNE7, ZBTB42, RASGEF1C, DLGAP4, THAP11, HTR7, SLC22A15, AKAP7, SCRT1,
PPIF, POMGNT1, PRKAG2, MYCL, MSL3, COL8A2, PGAM5, TMEM37, ATP1B3, PDE2A, DYNLL2, FOXP1, RAB11FIP5, RNF24, ARID3A, KCNIP4, CAMKK2, NETO1, CCDC88C, ARHGEF3, TVP23C-CDRT4, SH3PXD2B, CBARP, KLHL29, FOXN4,
DPF1, CLIP1, FLNC, ZMIZ1, KCNC4, MEX3D, WNT9A, REST, FAM149A, STXBP1, SIRT3, GRAMD2A, CPNE2, TNFRSF4, PGAM1, MEF2A, KLF15, CNNM4, CEP170B, KHDC1, FNDC5, NADK, LZTS2, NGEF, ZDHHC8,
CBFB, TRAM2, PCSK2, SAMD10, ANKH, PACS2, ZCCHC24, CFLAR, SETBP1, BCAR1, ZDHHC23, NECTIN1, FGFR2, CDC34, DEUP1, TSKU, VEZF1, NKD1, NADK2, TLCD3A, LARP6, INAFM2, ATXN7L1, TRAF5, CAMK2N2,
TRAF4, SEPTIN3, DMTN, GABRA5, TMEM80, SCN1B, PDLIM4, PLAG1, HTATSF1, RELN, FURIN, ACTR10, DTNB, SACK1F, KCNQ4, CYP2C19, UBE2Q1, MYO18A, SPTBN4, ASPHD2, PLEKHG5, SOX1, MTURN, GFI1, TEX2,
NME4, CNKSR2, CORO1A, PLEKHO1, PER3, ARHGEF28, IHH, TP53I13, TRPS1, SYNC, NELFB, PNCK, RYK, FAM53A, NHSL3, DNAJA4, CYTH1, PRKACA, MYRIP, PKN1, KLF3, FILIP1L, SMURF1, NCAM2, SLC35B2,
SEC61A1, TIPE3, AHCTF1, MYO9B, FHOD3, CACNA2D3, RP9, CPM, C2CD4C, CNOT6L, RNF215, TMEM38A, PBRM1, GAREM2, MBD6, ZNF839, RASA2, PPP1R12C, ITPR2, PTK2, FAM81A, KCNK1, POPDC1, TMEM132A, ARFGEF3,
DBNDD1, PLCL2, CBX6, STK17B, FOXN3, IQSEC2, LHFPL4, MXI1, LRBA, PTPRM, MOSMO, FRMPD1, DAGLA, BICD2, SLC35D2, TSPAN7, FHL3, PHF21B, FOXJ2, BRD7, TTYH3, CRACDL, MAP7, ZFP28, NENF,
AP2A2, FOXC1, MAP4K2, PAWR, PXYLP1, SLC4A3, FAM131C, RIPOR1, KCND2, SLC15A4, SAP25, PAXIP1, NR4A1, TNFRSF25, B4GALNT4, DNMBP, LPIN1, VEGFC, SYNDIG1L, MYRF, PLD5, PPL, TRABD2B, TRAPPC10, C1QL1,
FBLIM1, FAM131B, RPS6KA3, KCNC1, ZNF541, WSCD1, ACVR2A, JPT1, PARD3, BAAT, SMAD7, SEMA7A, ST3GAL4, PLD2, ZMIZ2, SLC25A10, NIPSNAP2, DAPK2, PLEKHA7, RNF144A, LYPD6, RNF145, LINGO2, TMEM44, NR2F2,
CSK, OTUD4, MXRA7, GTF3A, GAS6, COBL, MAP6D1, CHST8, TMEM151A, ROCK2, TMOD1, CMTM4, TESK1, VAMP5, MDK, PARVB, SEPTIN5, SPTSSA, ASPG, EPB41L1, WASF3, DISP3, IGF2BP2, KHDC1L, KCNH1,
ELOVL2, SPACA4, LMF2, DGLUCY, PGAM4, FHL1, CENPV, UST, MYLK, ZBTB34, SAMD4B, REEP1, QTMAN, STAU2, GPR161, DNAH10, SNED1, ARHGAP8, CHRDL2, VIRMA, LTBP4, NAB1, BLTP3A, DIPK1C, SNX12,
ANKRD12, ZMYM2, CYTH3, SBK1, COMMD3-BMI1, SLC35E1, CEACAM16, APBA1, SETD1B, ADAMTS14, ELK3, AMFR, F2R, SDK1, KL, KCNS3, OTUD7A, FAM78A, RAB26, ZNF580, GAL3ST1, PODXL, AMIGO2, CELF5, NT5DC2,
ILDR2, RAB22A, MARK1, IL1R1, ABL1, TP53BP2, VPS13D, RBCK1, SYNGR1, SLC7A5, FSTL3, NUDT8, NREP, NACC1, GLUD1, ENTPD5, ZNF358, CYP2C9, RCC2, FERMT2, IKZF2, GAREM1, IL17RC, ZSWIM6, RTN4R,
ZFPM2, SSU72, SORL1, PIP4K2A, IRF4, GDI1, GRK6, PRICKLE1, PEDS1-UBE2V1, ABLIM1, MBD3, UBTF, PPTC7, RCOR2, MYO5B, KCTD6, NUP210, PELI2, DMGDH, BICC1, CCDC149, MGAT5B, CORO2A, DIPK1B, MSANTD3-TMEFF1,
PMPCA, WWC1, GPC3, ADAMTSL4, SIMC1, TRABD, PPP2R1B, MEGF8, CPT1B, SSBP3, TMEM54, GPRIN1, PHF21A, CELF4, SERTAD2, FOSL2, EML4, CCND2, AMER3, CRAMP1, HIRA, TEX261, KCNB1, MYO1C, TMEM131L,
BMPR1B, TGIF2, A4GALT, COPZ2, PTHLH, HGSNAT, TBC1D10B, PEX5L, THRA, SNCAIP, SLC66A3, MIF4GD, ZDHHC5, ARRB1, TMEM121, KLF14, LCOR, ACVR1, TMEM184A, TSEN54, TJP2, FOXJ3, MRPS15, NINJ1, SLC16A3,
PCBP4, TEX10, ARHGEF16, INPPL1, HIVEP1, ADGRG2, ORAI1, LPCAT4, B3GNT2, ELAPOR2, ANKRD40, MYOZ3, JPH1, RUNX2, PROZ, CDH24, CYP2C18, TVP23C, PUF60, FAM241B, TMEM266, MAP3K15, HSPA12B, PLCE1, MAP3K10,
COX19, VOPP1, FOXA1, MAP3K9, CYB5R3, RFX7, ESRRG, PROK2, GJC1, TTC28, TACC1, PLEKHA5, TPPP3, NTNG2, VAV3, NIN, RBBP7, UBL4A, NAV2, ATL2, PRDM2

Study: PMC8858874
